PMC3470785-NIHMS377161-supplement-3.pdf-25-ZNF395 ZNF395
Homo sapiens, Enrichr library Rummagene transcription factors

Study: PMC3470785
Set type: gene sets mined from supplementary tables of open-access papers
Resource: https://rummagene.com/

Genes (42):
- ADAMTS8 (ADAM metallopeptidase with thrombospondin type 1 motif 8)
- CEBPG (CCAAT enhancer binding protein gamma)
- CHST2 (carbohydrate sulfotransferase 2)
- CLEC4A (C-type lectin domain family 4 member A)
- CSNK1G1 (casein kinase 1 gamma 1)
- CYB5D2 (cytochrome b5 domain containing 2)
- DAB2IP (DAB2 interacting protein)
- DLD (dihydrolipoamide dehydrogenase)
- DNM3 (dynamin 3)
- DOLPP1 (dolichyldiphosphatase 1)
- EFNB3 (ephrin B3)
- GCFC2 (GC-rich sequence DNA-binding factor 2)
- HSPA9 (heat shock protein family A (Hsp70) member 9)
- IL16 (interleukin 16)
- KCNA3 (potassium voltage-gated channel subfamily A member 3)
- MR1 (major histocompatibility complex, class I-related)
- MT4 (metallothionein 4)
- NAP1L5 (nucleosome assembly protein 1 like 5)
- PI4K2A (phosphatidylinositol 4-kinase type 2 alpha)
- PLGRKT (plasminogen receptor with a C-terminal lysine)
- PLIN1 (perilipin 1)
- PTTG1 (PTTG1 regulator of sister chromatid separation, securin)
- PTTG2 (pituitary tumor-transforming 2)
- PTTG3P (pituitary tumor-transforming 3, pseudogene)
- RDX (radixin)
- RIC3 (RIC3 acetylcholine receptor chaperone)
- RNPEP (arginyl aminopeptidase)
- RPS6KA1 (ribosomal protein S6 kinase A1)
- SLCO1B1 (solute carrier organic anion transporter family member 1B1)
- SLCO1B3 (solute carrier organic anion transporter family member 1B3)
- SLCO1B7 (solute carrier organic anion transporter family member 1B7 (putative))
- SOX15 (SRY-box transcription factor 15)
- ST3GAL5 (ST3 beta-galactoside alpha-2,3-sialyltransferase 5)
- TMEM70 (transmembrane protein 70)
- TNFAIP6 (TNF alpha induced protein 6)
- TNFRSF10A (TNF receptor superfamily member 10a)
- TNFRSF10B (TNF receptor superfamily member 10b)
- TNFRSF10C (TNF receptor superfamily member 10c)
- TNFRSF10D (TNF receptor superfamily member 10d)
- TRADD (TNFRSF1A associated via death domain)
- TRH (thyrotropin releasing hormone)
- ZNF219 (zinc finger protein 219)
